Organism: Macaca mulatta
Source: Gene Ontology annotations
Aspect: biological process
Evidence codes: IBA biological aspect of ancestor; IEA electronic annotation

Genes annotated directly (5):
- F7HDW5: involved in, IBA; IEA
- BOP1 (BOP1 ribosomal biogenesis factor): involved in, IEA; IBA
- PES1 (pescadillo ribosomal biogenesis factor 1): involved in, IEA; IBA
- RPL35 (ribosomal protein L35): involved in, IBA; IEA
- WDR12 (WD repeat domain 12): involved in, IEA; IBA

Genes annotated directly: involved in, IBA (24):
TSR2 ZNHIT3 RPL7L1 A0A1D5R8E6 DDX54 LOC698741 DDX51 ZNHIT6 A0A5F8AR04 RPL7 A0A5F7Z8N6 FTSJ3 DDX24 F6Y2W7 PAK1IP1 MAK16 URB1 RBM34 A0A1D5QAL8 DDX18 PPAN RPF2 RRP15 NSA2

Further genes annotated to more specific terms (2):
A0A5F8ACZ9, NOL9

GO term: maturation of LSU-rRNA from tricistronic rRNA transcript (SSU-rRNA, 5.8S rRNA, LSU-rRNA)
Any process involved in the maturation of a precursor Large SubUnit (LSU) ribosomal RNA (rRNA) molecule into a mature LSU-rRNA molecule from the pre-rRNA molecule originally produced as a tricistronic rRNA transcript that contains the Small Subunit (SSU) rRNA, 5.8S rRNA, and Large Subunit (LSU) in that order from 5' to 3' along the primary transcript.
Identifier: GO:0000463
Parent terms: is a maturation of LSU-rRNA
Child terms with annotated genes: cleavage in ITS2 between 5.8S rRNA and LSU-rRNA of tricistronic rRNA transcript (SSU-rRNA, 5.8S rRNA, LSU-rRNA) (3)
